Set: POLR2A thymus mm9
Species: Mus musculus
Database: Enrichr library ENCODE TF ChIP-seq 2015
Set type: target genes near binding peaks of a transcription factor in ChIP experiments
Resource: http://genome.ucsc.edu/ENCODE/downloads.html

Genes (2000):
Ptgr3, Cdc25a, Cep76, Map4k3, Ccdc117, Tmed5, Nup50, Tanc1, Rpl14, 1110038F14Rik, Nrbf2, Dennd4c, Plin3, Washc1, Prr14l, Fbxo28, Wdr43, Slc38a2, H3c6, Srfbp1, Dhdds, Hdgf, Sdhc, Lin7c, Sec61a2,
Exoc3, Mir681, Cntn1, Cox7a1, Atp6v1e1, Slc25a4, Stk4, Rpl7l1, Efcab11, Ints6, Fez2, Gmppb, Gadd45gip1, Hs6st1, Creg1, Dclk2, Tcp1, Arhgef3, Zfp420, Apoe, Fbxl17, Fkbp4, Pclaf, Txn2, Pabir2,
Snw1, Zcwpw1, Prdx1, Fam193b, Arhgap11a, Slc26a2, Vps25, Mms19, Rbfa, Kdm1a, Hddc3, Cep70, Afmid, Dzank1, Mrps30, Rac1, Ifitm10, Rrs1, Wdr74, Efhd2, Myl6, Prpf38b, Plcg1, Ccdc126, Polq,
Mgat4b, Lonp1, Rab23, Ppp6r1, Cstf1, Ppp1r13b, Map4k2, H2bc22, Tfb1m, Fancm, Zfp940, 1110059G10Rik, Itgb4, Stxbp2, Aldh6a1, Ipo13, Nmrk1, Tmem234, Ddx56, Arl5a, Pmaip1, Arfgap2, Tex30, Mllt11, Mthfr,
Ssr2, Mid1ip1, Actr1b, Cdk1, AI837181, Rwdd3, Zfand4, Vps8, Ganab, Cfap52, Dgke, Egr1, Setd6, Ranbp6, Lysmd2, Ubl4a, Trpm5, Ptpdc1, Shcbp1l, Map2k3, Parp12, Hibadh, Gm4532, Dennd11, Sh2b3,
Smad1, Chic1, Smim11, Tasor, Sox4, Hmbox1, Nedd4l, Slc25a26, Dcun1d5, Vps72, Hspa8, Smarcad1, Stard3nl, Cpd, Golph3, Zfp938, Atp5mj, Gnpda2, Zbtb42, Ndrg1, Imp3, Atp6v1f, Vps45, 2210408I21Rik, Gtf2e2,
Ap5b1, Sos1, Bcl7a, Ppfia1, Lck, Gprasp1, Acot2, Dhrs3, Fbxo10, Ppil2, Med1, Me2, Mipep, Nop10, A230070E04Rik, Zyx, Gm15787, Ipo11, Trub2, 2310001H17Rik, Rpap3, Cdk2ap2, Apeh, Kantr, Mrpl22,
Prkcz, Zbed3, Higd2a, Tubgcp5, Lemd3, Nipal3, Helq, Ccdc90b, Myo5a, H3c2, Tnfsf9, Hmces, H6pd, Ano10, Jpt2, Eya3, Tafa3, Toe1, Snrnp70, Stx8, Sash3, Fbxw2, Snhg17, Atp11b, Btrc,
Inip, Kctd7, Alg8, Trim11, Glg1, Rundc1, Zc3h10, Cd3e, Plrg1, Nudt3, Dera, Ehmt2, Eny2, Mff, Cdk9, Diaph1, H2-D1, Sae1, Tgoln2, Rab2a, Cd27, Coq5, Nans, Slc26a6, Baz1a,
Cdr2l, Zfp808, Vamp1, 1700105P06Rik, Fto, H2-T10, Ndufaf5, Fhl4, Cox7c, Hadhb, Grina, Nus1, Fzd10, Gm14634, Bahcc1, Zbtb33, Plxna2, Coa3, 5031439G07Rik, Hsbp1, Ammecr1, Nrsn1, Zbed5-ps, Wdr91, Borcs8,
Tent4b, Psmc5, Cmtr2, Raver1, AB124611, Rgs19, Klf9, Hmgxb4, Ptpn22, Pals1, Rcan3, 4632427E13Rik, Sf3b5, Fcf1, Wdr26, Zfyve1, Nudt1, Amn1, Kin, Copz1, Frat1, Atox1, Cnot10, Ubqln2, Thoc5,
Trappc6b, Rab3gap2, Mcmbp, Ccdc138, Tpd52l2, Rtcb, Scyl3, Cenph, Tma16, Armc1, Zik1, Pdss1, Cyb5a, Pik3cd, Sbno2, Ntf5, St7l, Slc35d2, Mcrip1, Spry1, Ccne1, Ethe1, Akr7a5, Cfap298, Scarb2,
Hnrnph3, H3f3b, Pkd2l2, Fam117b, Napb, Ncbp3, Mtss1, Iffo1, Arl8a, Dnajb9, Copb1, Txnrd2, Axl, Nprl3, Sp4, Gemin6, Xpa, Bnip2, Ltn1, Rab43, Rad9a, 3110045C21Rik, Cd247, Kctd6, Mrtfa,
Tcta, Slc25a12, Gata3, Ddx1, Mus81, Usp10, Snrnp200, Snhg15, Hspa2, Man2c1, Tbc1d19, Dym, Plekha1, Mob2, Elp3, Hint2, Ndfip1, Stat2, Fdx1, Cisd1, Serbp1, Amdhd1, Ech1, Syn3, Safb,
Spcs2, Eef1akmt1, Itpk1, Cdca8, Mcoln1, Cldn4, Paip2, Msrb1, Kctd2, Amd1, Atp6v0c-ps2, Mdm4, Plekhb2, Kmt5a, Map9, Cd200, Tmem69, Wdsub1, Dynlt2b, Plekhm2, Insig1, Dnai4, Tmtc3, Eif2s3y, Rtl6,
Coro1b, Thoc2, G3bp2, Ankrd10, Fkbp7, Fam222b, Polb, Pfdn1, Marchf5, Nup54, Pi4k2a, Acp6, H2-T11-ps, Mcts1, Crk, Snap23, Mrps12, Rad18, Cdadc1, Gde1, 2610035D17Rik, Exosc1, Ston2, Faap100, Exosc2,
Vps37b, Rras2, Ddx46, Wdr62, Zfp472, Rev1, Fabp5, Nbeal2, Phrf1, Mtcp1, 1700113A16Rik, Snrpf, Med30, Nup93, H2ac7, Atmin, 4930429F24Rik, Ubl3, Dpp8, Cdip1, Emc2, Sike1, Sap18, Ppp3cb, Fbxo25,
Sfr1, Pak2, Scaf11, Ncoa5, Cibar2, Pmepa1, Pus3, Pgp, Eif4a3, Atxn10, Slc16a10, Endog, Hic2, Hira, Ralgapa2, Hnrnph2, Tmem240, Ldaf1, Sack1d, Zc3h11a, Gadd45b, Slc12a9, Proser1, Csnk1g2, Tmtc2,
Cebpa, Etfa, Zswim6, Amd2, Coro1a, Rgs2, Orai1, Siah1a, ORF61, Slc25a5, Mtmr14, Rps18, Cds2, Klhdc9, Fscn1, Zfp169, Oaz1-ps, Gm9895, Ice2, Tube1, Exoc1, Lyset, Adam10, Ube2s, Dync1li1,
Vrk3, Nrde2, Sec22b, Syngr2, Zfp607a, Dgat2, 2410124H12Rik, Mrps14, Rab10, Hnrnpa1, Ptdss2, Actr5, Med27, Psme3, Nabp2, Nup98, Nudcd2, Bambi, Eral1, Pttg1ip, Nudt6, Hdac8, Kat2a, 1300002E11Rik, Abtb1,
Jak2, Mturn, Zc3h15, Stam2, Tpm1, Fos, Ovca2, Ube2z, Hdhd3, Nfkbie, Ccr9, Ttc13, Thg1l, Gm12191, Tdrkh, Atp5me, Ubqln1, Tsen2, Alyref2, Utp6, Gm5069, Bbs7, Cep20, Ubn2, Rnd3,
2900097C17RIK, Pin1, Helb, Nadk2, Sun1, Coq2, Arfgef2, Tbce, Galnt11, Stx7, Zfp60, Tnf, Rpl22l1, Orc5, Kif22, 5530601H04Rik, Sdr39u1, Gorasp1, Fktn, Eif3c, Tsn, BC031181, Amfr, Psme1, Lrp8,
Appbp2, Rps6ka1, Mrpl3, Pgap6, Gm5464, Zfp954, Eea1, H2bc14, Ifrd1, Tmem119, Coq8b, Slc25a46, Smyd3, Sf1, Cdc123, Cd274, Adnp2, Sptlc2, Mettl1, Vamp2, Parl, Miga2, Sgcb, Gprin3, Gpr153,
Oxsr1, Mir5133, Trim45, Cd93, Apbb1ip, Synrg, H3c8, Serpinh1, Ttll4, Phf14, Mylip, Zfp422, Sesn3, Smg1, Arpc3, Dapp1, Fbf1, Crtam, Rpusd3, Sgta, Zcchc10, Chtf8, Gm15772, Tbc1d22b, Mrps2,
Maml3, Lrig2, Fam13b, Fkbp3, Rad50, Stambp, Hsp90ab1, Pja2, Dnajc2, Smarcal1, Calm1, Aph1a, Pcgf3, Sdc4, Sh3bp5l, Abhd2, Pkig, Rasa2, Gatd3a, H2ac20, Nelfa, Cep152, Pik3ap1, Kansl2, Kctd13,
Cenpt, Tmem43, Mdfic, Pex1, Pspc1, Eif2s3x, Xaf1, Hexd, Cd1d2, Emc7, Actr6, Polr2g, Rps20, Notch1, Zfp558, Mrps17, Zbp1, Lactb2, Snrpe, Rnf141, Zfp36, Ubxn1, Mpv17l2, Aggf1, Gpr107, H2-Q4,
Pctp, Afg2b, Eif3m, Mlh3, Rhoh, Farsb, Mlxipl, Mon1a, Pfkp, Caml, N4bp2l2, Fndc3a, Atp6v1h, Rex1bd, Zfp879, Tulp3, Syde2, Vamp3, Elmo3, Aimp2, Tusc2, Zfp473, Notch3, Bms1, Cep85l,
Wdr7, Xpo4, Ccnb2, Nap1l4, Ralgps1, Smc2, Fcho1, Ddx23, Ensa, Smug1, Tnfsf11, Synj2bp, Fbxo48, Ralgapb, Ndufb8, Mtif2, Hdac6, Sik1, BC023829, Jmjd4, Ube2h, Rps17, Mrpl50, Alg10, Ripk3,
Pafah1b2, Gnai3, Chmp4b, Lamtor2, Gm38431, Snx2, Cd69, Taf4b, Lsm12, Mlx, Bcdin3d, 5730405O15Rik, 2900060B14Rik, Zfp266, Grcc10, Nsg2, Chp2, Mfap1b, Alkbh2, Kat8, Dynlrb1, Slfn3, Nfxl1, Acy1, Ankrd16,
Camsap1, Snapc1, Rpf2, Patl1, Kbtbd7, Cox11, Oma1, H2ac21, Cnbd2, Asph, Snx27, Pus7, Mir99ahg, Srrd, Harbi1, Zfp759, Gm10052, Tefm, Slc1a4, Serinc5, Klf5, Dgkq, Gm5129, Slco3a1, Commd3,
H4c4, Psmb4, Gapdh, Rasgrp1, Batf, A930015D03Rik, Orai3, Clhc1, Fam110a, Ier3ip1, Bud13, Rap1b, Pabpc1, Smpd3, Fam133b, Afg3l2, Lztfl1, Wbp2, Kmt2a, Fut1, 4833417C18Rik, Gcn1, 2610507I01Rik, Nap1l1, Invs,
Fuz, Mettl9, Ckb, Vti1b, Ccdc174, F8a, Tmem161b, Kctd17, Mrps35, Ints1, Dnajc16, Kcnq1ot1, Chchd6, Ndor1, Plpp1, Aen, Fdx2, Top3b, Crebl2, Hs1bp3, Adad2, Rpa2, Kcna5, Pskh1, Nr1d2,
Srsf7, Med18, Pfdn2, Uso1, Nfatc2, Phlpp2, Psmb7, Wasf2, Pop7, Zfp109, Zfp324, Mrps24, 4930520O04Rik, Ppp1r35, Orc3, Frmd6, Gpr132, Etaa1, Zc3hc1, Exoc7, Atf7ip, Mlec, Eif2a, Nopchap1, Map2k5,
Ift46, Gnl3l, Atrn, Zfp62, Lrrc47, Rps28, Cplane2, 5730455P16Rik, Ticrr, Herpud2, Kdelr1, Rab11fip1, Nr2c2ap, Kif18b, Slc17a5, B2m, Dpm2, Arpc2, Cdca7, H4c3, Letm2, Cd52, Snx17, Fam20c, Terf1,
Setd2, Gps1, Usp2, Pex14, B4galt7, Chd1l, Cep68, Rasal2, Creb3l2, Rfx7, Terc, Scamp2, Irf3, 3110040N11Rik, G3bp1, Copg2, Zcchc17, Celf5, Tubgcp6, Nhp2, Nek7, Mafb, Atrip, Arel1, Mfsd12,
Zfr, Tada2b, 1700064M15Rik, Ubr4, Csrnp2, Suz12, Pigs, Pias4, Gtf2b, Abtb2, Ppp2ca, Bnip3l, Asl, St13, 2510039O18Rik, H3c13, Osgepl1, Cep78, Sirt4, A930005H10Rik, Ap2s1, Ankrd39, Avpi1, Mtmr12, Eif2b3,
Pole4, Paqr7, Zfp458, Smim30, Nme2, Pdrg1, Pde6d, Uck1, Tmed4, Espl1, Akap10, Nup155, Taldo1, Gaa, Nupr2, Sclt1, Rtf2, Crnkl1, Tcp11l2, Fignl1, Tpcn2, Pitpna, Wwtr1, Leprot, Hirip3,
Usp39, Rad9b, Ak3, Ncapg2, Fam174a, Bcl2l13, Jakmip1, Atp2a2, Babam2, Alg11, Tex2, Cabyr, Vcpip1, Gpr108, Aire, Rspry1, Xab2, Smu1, Snx6, Hipk3, Ier5, Utp15, 1110038B12Rik, Fbxo21, Spag6,
Stag1, Mrm2, Lss, Ift122, Thap6, Zfp292, Bik, Ttc21a, Siva1, Tmed8, Zkscan14, Psma7, Pdha1, Zfp395, Kras, Ndufb10, Dph7, Oas1b, Phf8, Prpf39, Vps39, Lin37, Mpi, Ndc1, Rpl34-ps1,
Dnajc11, Ube2g2, Enc1, Strip1, Fndc8, Anapc4, Klhl12, Rpe, Wdfy1, Wrnip1, Vwa7, Eif4g3, Fam219b, Fgfr1, Prxl2a, Rxrb, Rassf3, 1810055G02Rik, Nek9, Stk35, 2300009A05Rik, Pcnx4, Mavs, Micu1, U2af1l4,
Zfp830, Rad23a, Ppp1r7, Slc4a11, Mxi1, Ppp1r1b, Zfp598, Tsr3, Chaf1b, Clasrp, Eeig1, Pnpla6, Rnf216, Prpf40a, Flvcr1, Casp3, Sit1, Dvl3, Zfyve16, Timm17a, Ttc1, Stard5, Spc25, Prorsd1, Cnnm4,
1700003G18Rik, Arf6, Vezf1, Snapc5, Haus3, Raver2, Pdcd2, Mtr, Zfyve26, Idh3a, Ppie, Def8, Chchd2, Pank4, Wdr70, Id2, Tnfrsf12a, Xkr5, H3c4, Casp8ap2, Slc35a5, Vasn, Gm20604, Bub3, Cep63,
Baiap2, Adprs, Cxcr4, Cenpa, Fadd, Itpr1, Parp1, Trp53i13, Clybl, AI467606, Gpalpp1, Pip5k1a, Dus1l, Ppp3cc, Smim8, Erich1, Rexo5, Tnks, Rbsn, Daglb, Ezh1, Cops9, Stt3a, Serpinb6a, Rsl1d1,
Cited4, 4930515G01Rik, Mtdh, Pias1, Tagln2, Rangap1, Adrb2, 2610318N02Rik, Pde3b, Slc29a3, Frs2, Chaserr, Eif1a, Cox7a2l, Usp5, 1810062G17Rik, Kif3c, Smad4, Dnajc8, Zfp688, Rgs9, Mettl26, Commd6, Mospd1, Ifrd2,
Atic, Sap30l, Srgap1, Ccdc87, Tlr12, Coq4, Tspan13, Zcchc4, 1810030O07Rik, Fbxl9, Agk, Ppwd1, Vcf2, Ptms, Zcchc9, Gm15708, Polr1has, Lsm5, Ppm1h, Glod4, Bcl7b, 1810012K16Rik, Jpt1, Cdk17, Vcpkmt,
Plk2, Lrrc41, Hmgb3, Rabl6, Trpm4, Stk40, Grpel1, Mtmr4, Phgdh, Mideas, Opn3, Btbd1, Ppp1r13l, Micos13, Ppdpf, Ttll13, Mir5122, Rpl18a, Clip1, Slc15a4, Zwint, Prdx3, Caprin2, Tmem209, Zkscan5,
Txndc11, Gstp1, Tor1b, Gphr, Cbx4, Brwd1, Uhrf2, Tfam, 2900005J15Rik, Prkca, Sco1, Snupn, Adat1, Akirin1, Yars2, Myh9, Tbl2, Galnt2, Slc31a2, Cd3g, Nup37, Pomk, Tiparp, Tmem109, Slc16a5,
Bst2, Rars2, Uqcc2, Rfc1, Fxr2, Gm4890, Chchd1, Lyrm9, Meis1, Cpm, Hdhd5, Gab3, Hccs, Mmadhc, Kcnk5, Dstyk, Glrx5, Hsf1, Mfng, Hsd17b10, Npat, Mrm1, Rnf181, Abce1, Sqstm1,
Tor3a, Dglucy, Khnyn, Paqr5, Cox17, Clk4, Dcps, Uqcrfs1, Fbxo47, Atp10a, Adsl, Pigc, Pik3c3, Zscan21, Epb41, Gemin7, Dcaf15, Cdk5rap3, Spr, Pbdc1, Wnk1, Tomm34, Fitm2, Plekhm1, Ppt1,
Cadm1, Pml, Rpusd1, Zfp113, Coa7, Mmp25, Prpf18, Actr1a, Lbh, Sntb2, Dgka, Acads, Lsm11, Pcmtd2, Cpsf6, Capza2, Ddi2, Gcfc2, Vps54, Med25, Zfp704, Tmem201, 9430038I01Rik, Cops5, Pisd,
Slc35e3, Ubxn2b, Gch1, Ppox, Ercc8, Rab5c, Marcks, Atp5po, Ntaq1, Tnfaip8l2, Dnaja4, Pdcd11, Mrps26, Mir150, Foxk1, H4c6, Rbak, Slc2a8, Hmgn3, Rpl35, Psat1, Kif1b, Mvk, Fgfrl1, Abcf1,
B230219D22Rik, Pfkl, Zfp146, Spn, Tbc1d16, Rab11b, Tmem230, Sf3a1, Mydgf, Tcaf2, Vta1, Spryd4, Tcf25, Ubac1, Gatb, Psmd10, Tedc2, Ppif, Polr3gl, Usp15, Tns3, AI846148, Trim32, Spata2l, Pcf11,
Sec13, Tmem161a, Tubgcp3, Spag5, Nacc1, Dmrt2, Zfp369, Cs, Gtf3c1, Wdr35, Taf2, Pole2, Lmnb2, Dolpp1, Psmb2, Sf3a3, Plcl1, Mzt2, Dnajc27, Dhx38, Tuba4a, Rhno1, Apaf1, Chmp3, Krt42,
Rpl34, Uhmk1, Rev3l, Ccnh, Mif4gd, Dnajc15, Mrps22, Tppp3, Gmip, Rab11fip4, Nmt2, Gbf1, Ddb1, Rpl39, Gm10549, Foxred1, Rpl12, Psme4, Rnf31, Nipsnap1, Srek1ip1, Commd2, Nek11, Dnajb11, Cd244a,
Trappc10, Clspn, Sh3pxd2a, Srpk1, Vps53, Cplane1, Rfc3, Pms1, Desi1, Ddx19a, Erh, Map3k10, Sub1, Trio, Fam220a, Lgmn, Ngrn, Fundc1, Ankrd54, Krt17, Fads1, Gk5, 4933433G15Rik, Xpo6, Rint1,
Fam219a, Cltc, BC029722, Zswim3, Atg2b, Cops3, Gdap2, Kctd3, Stradb, BC053749, Zfp59, 4930404I05Rik, Rag2, Gm19710, Pdcd2l, Lrrc59, Xrn1, Stoml2, Traf3ip3, Eif4e2, Kdm6a, Ldlrad3, Slc9a1, Ier3, Smim14,
Yif1a, Bin2, Rbm17, Qpctl, Afg3l1, Zfp24, Brap, H2ac10, Rer1, H4c1, Ireb2, Thoc7, Arrdc3, Rabgap1, Arl6ip5, Por, H1f5, Cebpz, Capza1, Rnu11, Elf1, Gripap1, Zfp770, Rnf144a, Slc25a20,
Nop58, Rps9, Rab21, Nsrp1, Wrap73, Ndufv2, Faap24, Plekha3, Ube2q2, Fastkd3, Dcaf1, Dhx36, Slc9a8, Whrn, Mrnip, Srebf1, Mycbp, Rps6ka4, Cse1l, Rbm12b2, Lrp6, H2bc8, Pan2, Ccdc125, Rbm22,
Rsl24d1, Lamb1, Runx3, Rbm12, Clcn5, Capn7, Srsf2, Dna2, Twf1, Ercc2, Dnttip1, Ppid, Scly, Cdca4, Prkab1, Rnf149, Mtmr9, Fam3c, Slc30a1, Nom1, Cdc42ep1, Usp21, Ssr3, Mreg, Parp4,
Pxmp2, Arpin, Map2k4, Arpc5l, Aqr, Ncapg, Hfm1, Mknk1, Pno1, Apol7d, Yrdc, Sbf2, Matn2, Apc, Evpl, Erap1, Smchd1, Rab3d, Krit1, Dipk2a, Ruvbl1, Gltp, Asb1, Mettl22, Rpl22,
Erlin1, Map3k2, Oip5os1, Gimap8, Mpv17, Trmt10b, Rxylt1, Cd74, Cox8a, 1810021B22Rik, Rasd1, Snhg5, Tbc1d5, Cst3, Lgr4, Top2b, Hyls1, Scfd1, Stt3b, Taf3, AI314180, Ccnl2, Pelo, Smo, Lage3,
Trib2, Pank2, Dgkz, H2ac13, Tpx2, Mks1, Pex7, Shcbp1, Ppp4r2, Prpf38a, Manbal, Als2cl, 4933405D12Rik, Gm12522, Xrcc2, Rad51, Zfp952, Efl1, Otulin, Rab18, Gtf3c3, Slc25a3, Zfand1, Magoh, Slc35e1, Lfng,
Fzd6, Ttc38, Inafm2, Cxxc5, Zfp426, Ccdc112, Slc49a4, Gas5, Ppp2cb, Spc24, Etv5, Mdp1, Oxa1l, D630039A03Rik, Coro7, Scaf4, Romo1, Mir484, Lsm2, Ubap2l, Bcap29, Eeig2, Themis2, Psmd4, Cdkn2aip,
4930528A17Rik, Trappc12, Mcat, Siae, Leprotl1, Emc6, Il10ra, Pacrgl, Rbm33, Cars1, Cep128, Nol9, Amer1, Brk1, Zfp507, Cited2, Ddx5, Malat1, E2f7, Ccz1, Stk39, Hat1, Psmd12, Dnttip2, Cops6,
Hpf1, Zfp367, Eif2d, Tekt1, Tarbp1, Arl5b, Zfp40, Ubxn6, Armcx5, Gcc2, Tbrg1, Dnajc25, H2bc11, Tob1, Pik3r4, Eif3b, Mob3a, Zfp280b, Zfp658, Trim47, Tbc1d10c, Fdxacb1, Paqr3, Tmem203, Brix1,
Ric8a, Letm1, Irf2bp1, Ift74, Praf2, Katnbl1, Ern1, Polr1f, Gm5134, Ube2j1, Aarsd1, Cdkl1, Acadvl, Dusp1, Snrpb, Haghl, Rheb, Haus7, Atp23, Ddx28, Ankrd50, Sephs2, Atat1, Sptlc1, Slc43a3,
Crtc2, Dctn3, Arcn1, Scamp1, Prag1, Psmg3, 4930503L19Rik, Atf7, Dmac2l, Copb2, Prorp, Irf7, Ubiad1, Trip12, Rpl32, Hint1, Zfp593, H2ax, Bloc1s2, Snrnp27, Msh2, Vps28, Lman2l, Haus6, 6330549D23Rik,
Gna12, Nit2, Tomm22, Ankle1, Dnajc14, Nek4, Stap1, Lcmt1, Pak4, Llph, Recql5, Hsp90b1, Zfp82, Psmb1, Entrep3, Srprb, Kcna3, Trp53i11, Txndc15, Mtln, H3c11, MARC2, H3c3, Oaz1, Heatr3,
Poldip2, Otud3, Uqcrh, Supt5, Timm50, Nanp, Rfwd3, Anapc7, H2ac15, C030016D13Rik, Gas2l3, Zfp994, Sema4d, Pes1, Szrd1, Tmem243, Klhl36, Ece2, Fbxo7, 4921525O09Rik, Ndufa9, Nceh1, Snapc3, Mocs2, Wdr45,
Ly75, Aff4, Zfp36l1, Rfc5, Pxylp1, Hkdc1, Selenoo, Mtmr3, Fam43a, Grwd1, Txnip, Gnpda1, Sil1, Sod1, Id3, Ier2, Med4, Pitpnc1, Rasl11b, Uqcr10, Thumpd1, Aco1, Mink1, Mettl14, Sh3bp5,
Pom121, Nrgn, Brd7, Tmbim4, Rplp2, Shq1, Rad52, Abraxas1, Nmt1, Zc3h14, Ephx3, Fyn, Dancr, Uba2, Cfap74, E2f6, Pold1, Them6, Pam16, Mis12, Cox19, Atp6v0d1, Nkiras2, Zdhhc18, Rpp21,
Slc7a5, Abhd16a, Sdhaf3, Epop, Lmtk2, Prmt7, Inpp5e, Bola1, Alkbh1, Frmd8, Ric8b, R3hdm1, Nedd8, Gpam, Tex26, Ggcx, 2410006H16Rik, Acat1, Naa30, Naxe, Eloa, Aig1, Zfp810, Tmem245, Supt6,
Mfsd1, Mfn1, Mettl3, Clpb, Bbs12, Fam117a, Zfp780b, Natd1, Tuba1a, Btg3, Gm7334, Sys1, Abcb7, Surf6, Snx15, Errfi1, Zdhhc20, Rps10, Mirt1, Cdk10, Cfap418, Spata21, Uggt1, Bcl2l11, Cbr4,
Galnt18, Crtc3, Cox6b1, Abt1, Pak1ip1, Ppp2r5d, AK010878, Zfp512, Nbn, Nob1, Stard7, Med17, Pinx1, Zkscan6, Ube2n, Rpn1, Kif18a, Snhg6, Trappc11, Dda1, Gcc1, Pard6a, Senp2, Dusp19, H4c9,
Pold3, Zap70, Pdcd10, Cand1, Zfp90, Chst2, Pdzd11, Zfp36l2, Zfp747, Rnf121, Atp6v0c, Arhgap24, Lars2, Tamm41, Echs1, Mark3, Brms1, Brd1, Tmem64, Ubl5, Cd164, Hbs1l, Parp2, Sap18b, Wipi2,
Aff3, Traf1, H2-T22, Zfpm1, Spsb1, Clic4, Asb3, Shld2, Blm, Mecr, Ppme1, Tpcn1, Wdr53, Zzef1, Trappc2b, Yae1d1, Rab26os, Aprt, Zfta, Arhgap33, Thumpd2, H4c2, Camsap2, Rnf6, Tbc1d32,
Psmd6, Psma4, Dnajc18, Prdx4, Zfp46, Laptm5, Lemd2, Eif1, Pdcd1, Lratd1, Ctso, Paxbp1, Ap1ar, Pick1, 1700007L15Rik, Ercc6l, Zwilch, Atp5mc3, Rubcnl, Fmnl1, Mettl21a, Strn3, Tctn1, Ap3d1, Cpne1,
Pex10, Nsl1, Sema7a, 4930473A02Rik, Rps27rt, Wdr44, Upf3b, Exosc3, Spout1, Gadd45a, Prr15l, Nle1, Crispld2, Reps2, Sepsecs, Nin, Melk, Bloc1s3, Bbs9, H3c10, Crot, Zmat1, Atg101, Zfp873, Gm5643,
Kdm2a, Taf6, Rab3ip, Myl12b, Cnnm1, Tubg1, D17H6S53E, Slain1, Gm16894, Asrgl1, Gprasp3, Cdan1, BC055324, Mrpl35, Fam120c, Noazfp, Klhl8, Rps6ka5, Sesn2, Septin11, Tec, Snhg8, 4833439L19Rik, Vapb, Haspin,
Whamm, H3c1, Slc35b1, Tada2a, Aldh3a2, Paf1, Armc10, Cct7, Atad3aos, Eif3g, Stx11, Ppp4c, Parg, AA388235, Pdk2, Tmem158, 2510009E07Rik, Zfp449, Traf2, Wapl, Polr3a, Pdhb, Rp2
